# positive regulation of cerebellar granule cell precursor proliferation

Organism: Mus musculus
Source: Gene Ontology annotations
Aspect: biological process
Evidence codes: IDA direct assay; IMP mutant phenotype

The process that activates or increases the rate or extent of granule cell precursor proliferation.

Genes annotated directly (5):
- Egf (epidermal growth factor): acts upstream of or within, IDA (positively regulates cerebellar granule cell precursor proliferation) PMID:10027293
- Fgf2 (fibroblast growth factor 2): acts upstream of or within, IDA (positively regulates cerebellar granule cell precursor proliferation) PMID:10027293
- Shh (sonic hedgehog signaling molecule): acts upstream of or within, IDA (positively regulates cerebellar granule cell precursor proliferation) PMID:10027293
- Igf1 (insulin-like growth factor 1): acts upstream of or within, IDA (positively regulates cerebellar granule cell precursor proliferation) PMID:10027293
- Gpr37l1 (G protein-coupled receptor 37-like 1): acts upstream of or within, IMP PMID:24062445

Identifier: GO:0021940
Synonyms: up regulation of granule cell precursor proliferation; up-regulation of granule cell precursor proliferation; upregulation of granule cell precursor proliferation
Parent terms: is a regulation of cerebellar granule cell precursor proliferation; is a positive regulation of neural precursor cell proliferation
Regulates: positively regulates cerebellar granule cell precursor proliferation
